# MSANTD1 (Myb/SANT DNA binding domain containing 1)

Organism: Homo sapiens
Source: ChEA3 tissue library, upper GI
Content: genes co-expressed with the factor in samples of this tissue

Co-expressed genes (300):
CORT, EIF3KP2, RP11-524C21.1, RP3-419C19.2, RP11-263K19.8, MTCO2P20, AC015922.5, RPL5P2, DPPA3, AL590762.7, RP11-685B14.3, RP11-8L18.2, PCDHB5, LRRTM3, SLC52A1, PSMD10P2, CENPS-CORT, ZNF561, ADORA3, CCL8, CRYZL1, TMC1, RPS27, BRICD5, TRIM61,
RP11-143E21.1, CENPIP1, TGIF1P1, RP11-111A24.2, RP11-398A8.1, ZCCHC10, PA2G4P2, RP11-927P21.12, NIFKP6, APOC4, AC005488.11, CTC-559E9.13, HSPE1P13, RPL31, CFAP221, CPM, ARHGAP33, CENPU, RP13-279N23.2, EZH2, PLEKHM1P1, SYCP1, AC241585.1, PRSS45P, PRSS35,
HNRNPKP3, DPY19L2P3, USH2A, C1GALT1C1L, FZD8, RP11-70F11.2, RP11-170N16.2, RP11-47F1.1, MGC2752, HNRNPA1P14, MAGED4B, DYRK4, RPL3P10, RP11-6C10.1, CTD-2158P22.4, RP1-99E18.2, RP4-640E24.1, TAS2R10, RPL36AP13, AC006445.6, TBCAP2, FABP5P3, AC006116.20, SLC13A4, RPL7AP71,
RPL36AP43, RP11-977G19.10, AC074367.1, METTL6, TADA1, ZNF135, CARD9, AC073900.4, RP11-175B9.3, RP11-211G3.2, STEAP2, RP11-261B23.2, ENTPD1, CENPBD2P, OTUD6A, DBIL5P2, HNRNPA1P55, MBNL3, CCP110, FBLN5, C4orf46, RP11-220I1.4, CIR1P1, FAM9B, RP11-364M6.1,
RP11-9D8.1, RP11-409K15.1, FTLP1, PABPC1P12, EID3, MTND5P1, CNEP1R1, LAT2, GAPT, HENMT1, EPHA8, GPCPD1, RPL37A, CD300LD, APPBP2, CPNE6, DELE1, MTRNR2L7, ZNF708, ATG10, KRT18P61, PTGR2, ELOBP1, OR11A1, GAMT,
ZNF195, ZNF184, ALG2, INSL4, RP1-181J22.1, LENG9, RP11-471B18.1, RP11-561B11.2, SDC2, AC098614.1, RPS3AP26, RRP7BP, RPS29, HSD17B10, CEACAMP10, CASP16P, PDE6D, TMEM18, SDS, CALCB, TMEM145, YIPF6, MSMB, CIMIP2C, RPL29P7,
RP11-463H24.1, TMEM131L, ABRA, BTG3, TASL, PABPC5, RCHY1, RP3-522P13.2, CXCR5, AC019181.3, SIRT5, PNLIPP1, ADAM11, SHLD2P1, CLSPN, LRRC63, UBE2F, ISL2, COMMD1, RPS3, ABCG5, RP11-832N8.1, ZNF567, RP11-92K2.2, IMPG2,
GSTA9P, CCND3P1, SDHAF4, DASS-23B5.1, RP11-275I14.2, GPR88, RP11-123M21.2, PCDHB13, RPL10, XXBAC-B476C20.10, AKAP10, SH3BGRL3, PIP4P2, CDCA3, RP1-274L7.4, CDK11A, SDSL, RFK, SFR1, STKLD1, RPL3P7, FTLP3, FTH1P4, CNPY2, GPHRA,
BTBD7, BRME1, CEACAM8, WHAMMP2, RPSAP52, SLC9A9, SNRPCP9, PGF, TUT4, SLCO1A2, RP11-87C12.2, NCMAP, SUV39H2, SPATA3, ZNF827, LYRM1, TMEM210, MRPL2, TBC1D26, RPS16, CDK1, RPSAP31, AC006461.2, COL4A3, EVL,
RPL3P5, KIF9, SPATA31A7, CDC20P1, ABC13-48559800H2.1, TYW5, TMCO6, SNRNP48, PDE1B, LRRC4C, RCBTB2, RPS18P1, RPL21P39, NAIF1, SPC24, GRM5, AOX2P, CCR6, CNDP1, RPL38, RP11-680H20.1, TSLIG1, TSSC2, MTCP1, ZNF687,
RPS12P21, RPL18A, UBXN11, AC092570.3, MTX2, RBM8A, RFX8, C4orf51, RPL24, MCOLN2, ARID3B, ARL5C, AC159540.14, FIGN, RPL26L1, MKKS, MTFR2, CDKN2C, LL0XNC01-131B10.2, SLC51A, PPIAL4D, RP3-423B22.5, BBS5, TMEM70, SERTAD1,
NAP1L5, ITK, IL17RD, TMEM78, CASP6, ZMAT5, CCDC142, TREX2, ACP7, C8orf58, SLC9C1, ZNF408, WDR83, ZNF534, YPEL1, RP11-254G11.1, RPL37P23, PCDHGA1, PON3, CNIH1, RPL32, TMEM108, ZNF260, GRK4, MXD3
